Organism: Homo sapiens
Source: miEAA, miRPathDB GO Cellular component mature

microRNAs (5):
hsa-miR-920, hsa-miR-5591-5p, hsa-miR-4746-3p, hsa-miR-6726-5p, hsa-miR-4300

microRNA set: MICOS complex
